Transcription factor: ZNF491 (zinc finger protein 491)
Species: Homo sapiens
Database: ChEA3 tissue library, colon
Content: genes co-expressed with the factor in samples of this tissue

Co-expressed genes (300):
AL590763.5, ZNF878, FBXO33, CFAP161, GPR156, RP3-477O4.5, PCDHA1, C20orf173, IFNWP2, GOLGA6A, RP11-342M1.6, CDKL4, PRX, WDR47, ZNF560, GTF2B, RPSAP61, CD55, SPATA31H1, HIPK4, IFITM10, FNDC7, NUP210L, PCDHA8, SPATA22,
CTB-164L20.1, KRTDAP, GOLGA6D, FABP12, DBR1, DRC11L, SLC6A3, GUCY2D, MSH4, YWHAQP7, OR2C1, RHOT1P3, ASB10, AC107982.4, CATSPERD, ALLC, ANKRD26P1, CFAP58, SPINK8, CCDC62, TEX28, SPAG6, DIPK2A, SLC22A10, RFPL3S,
SPMAP1, RP11-174O3.1, CCDC126, ATP6V1E1P1, WDR49, TEKT3, ZNF92, SLC25A20P1, GARIN5B, DNAI2, TWF1P1, RP11-959F10.6, DCDC2C, KATNA1, RP11-1035H13.3, ADAM5, IL31, TNFRSF10D, PCDHAC1, RAET1L, ATP6V1A, TUBB2BP1, AP000438.4, EVPLL, PSD2,
CCNB1IP1P1, GAGE10, RP11-849F2.7, GS1-124K5.2, MAP1LC3B2, TBC1D15, UBTFL6, TTC41P, RSPH10B2, IL17F, NUTM2F, FNIP1, RP4-791K14.2, SLC6A13, RPS27P29, CPLX4, ZBTB11, RP11-728K20.1, DNAH10OS, DCT, MICU1, DNAH10, TIGD3, RP11-355O1.7, TXNL4B,
PCDHA13, KLHL15, RP11-147I3.1, CFAP45, RP11-125O5.2, TNXA, KRT18P17, RP11-2C24.5, TMEM81, TRAPPC6B, SAMD8, VHLL, NUTM2E, SIRT1, MEIOB, ULBP3, CTB-60E11.11, IFNA12P, HSP90AA6P, HNRNPCP1, IFNA2, CTNNA1P1, TMEM38A, RANBP6, MAK,
RNF148, CFAP53, RP11-178C3.1, HSF2, GARIN1A, ADCY10, FAM47B, SKP1P1, ZSCAN21, LATS2, SPACDR, RP11-102M11.1, CTSLP1, KCNJ4, ZFR2, PITHD1, OR4D2, PALS2, TFAMP1, C1DP2, ZNF501, PYGM, RP11-644F5.15, TYW1B, SLC22A24,
HOMER1, AC024937.2, SNX16, KLHL28, GNAT1, FUT5, AC109829.1, CTD-3105H18.4, VN1R11P, ZNF124, SLC10A5P1, DLX2, EEF1DP8, DPY19L1P2, TUBB8P7, SNIP1, SREK1IP1, RBBP5, FKBP14, EEF1A1P4, PLK5, NOCT, SCN11A, CTD-2184D3.1, TAS1R1,
RP11-29H23.5, RP11-113K21.3, RP11-1E1.2, AC090286.2, EIF4BP7, SAR1A, EEF1A1P9, ZNF286B, CELF5, RPSAP52, RP11-723O4.3, TUBA3GP, KLHL40, SLC10A6, IL12RB2, TEKT1, CATSPERT, ANKRD42, LIN54, RLN3, GHC-602D8.2, GPR88, RP11-29H23.6, CEP44, RP1-130H16.18,
TEX29, NEB, ATP5F1EP2, LCA5, RPSAP53, RP11-863K10.4, ZNF410, RP11-287D1.3, DCDC2B, AC016831.6, ZNF563, RP11-727F15.14, CYP2U1, MEX3C, CTD-2319I12.10, HRNR, PLLP, FUNDC2P4, RP11-959F10.5, IL17B, HSPD1P10, KCNB2, EIF5A2P1, HSPA4, CTRB2,
IRX2, H3C6, OR2B6, EEF1GP1, SLC7A5P1, MATCAP2, ZNF143, FGF9, APPBP2, ZNF184, GPER1, GRK4, FAM53A, RP11-434D2.11, ZBTB46, PRKCI, SEZ6, RP11-876N24.1, ZNF77, OOSP1, CCDC121, C1DP4, DNAH17, AC093616.4, RRAGC,
EEF1A1P1, CTSLP6, ANKRD31, CHRNA7, DNAH2, ZSCAN12P1, MOAP1, SLCO1B1, CYP21A1P, CTD-3138B18.4, THAP1, AC098592.6, RYBP, COL20A1, DNAJA1, UBE2SP2, CHIAP3, SLC22A16, GPC5, HORMAD2, RPL7P50, ENDOU, SLCO1B7, OR52B5P, ZNF485,
RP11-849F2.10, RP11-169D4.3, HSP90AB2P, TPTE2, RYR1, HTR7P1, TXNDC16, USP17L7, CFAP43, RSPH10B, SLC25A30, LRRC8E, HPSE, FAXC, RP11-1259L22.2, BICD1P1, OVOL1, LGALS16, SLC22A14, ZNF441, ZSCAN10, ARSK, RP11-792A8.1, GPR137B, ZNF425
